CETRIMONIUM BROMIDE
Homo sapiens, DGIdb

Targets (5):
- AR (androgen receptor): DTC
- ESR1 (estrogen receptor 1): DTC
- KMT2A (lysine methyltransferase 2A): DTC
- MEN1 (menin 1): DTC
- USP1 (ubiquitin specific peptidase 1): DTC
